# triplet codon-amino acid adaptor activity

Organism: Bos taurus
Source: Gene Ontology annotations
Aspect: molecular function
Evidence codes: IEA electronic annotation

The codon binding activity of a tRNA that positions an activated amino acid, mediating its insertion at the correct point in the sequence of a nascent polypeptide chain during protein synthesis.

Genes annotated directly: enables, IEA (4):
- LOC100335404 (uncharacterized LOC100335404)
- LOC132342420 (uncharacterized LOC132342420)
- LOC104973986 (uncharacterized LOC104973986)
- SERP2 (stress associated endoplasmic reticulum protein family member 2)

Complexes and other annotated entities (245):
- lncRNA (ENSBTAG00000048367.1): enables, IEA
- lncRNA (ENSBTAG00000048687.1): enables, IEA
- lncRNA (ENSBTAG00000049099.2): enables, IEA
- lncRNA (ENSBTAG00000049130.1): enables, IEA
- lncRNA (ENSBTAG00000049824.1): enables, IEA
- lncRNA (ENSBTAG00000050036.1): enables, IEA
- lncRNA (ENSBTAG00000050047.2): enables, IEA
- lncRNA (ENSBTAG00000050765.1): enables, IEA
- lncRNA (ENSBTAG00000050938.1): enables, IEA
- lncRNA (ENSBTAG00000052436.1): enables, IEA
- lncRNA (ENSBTAG00000052755.2): enables, IEA
- lncRNA (ENSBTAG00000052760.1): enables, IEA
- lncRNA (ENSBTAG00000053437.1): enables, IEA
- lncRNA (ENSBTAG00000054415.1): enables, IEA
- lncRNA (ENSBTAG00000054796.1): enables, IEA
- lncRNA (ENSBTAG00000055289.1): enables, IEA
- lncRNA (ENSBTAG00000055399.1): enables, IEA
- lncRNA (ENSBTAG00000055558.1): enables, IEA
- lncRNA (ENSBTAG00000055874.1): enables, IEA
- lncRNA (ENSBTAG00000056132.1): enables, IEA
- lncRNA (ENSBTAG00000056218.1): enables, IEA
- lncRNA (ENSBTAG00000056267.1): enables, IEA
- lncRNA (ENSBTAG00000056281.1): enables, IEA
- lncRNA (ENSBTAG00000056302.1): enables, IEA
- lncRNA (ENSBTAG00000056304.1): enables, IEA
- lncRNA (ENSBTAG00000056308.1): enables, IEA
- lncRNA (ENSBTAG00000056663.1): enables, IEA
- lncRNA (ENSBTAG00000056763.1): enables, IEA
- lncRNA (ENSBTAG00000056890.1): enables, IEA
- lncRNA (ENSBTAG00000057032.1): enables, IEA
- lncRNA (ENSBTAG00000057090.1): enables, IEA
- lncRNA (ENSBTAG00000057316.1): enables, IEA
- lncRNA (ENSBTAG00000057373.1): enables, IEA
- lncRNA (ENSBTAG00000057380.1): enables, IEA
- lncRNA (ENSBTAG00000057453.1): enables, IEA
- lncRNA (ENSBTAG00000057482.1): enables, IEA
- lncRNA (ENSBTAG00000057497.1): enables, IEA
- lncRNA (ENSBTAG00000057533.1): enables, IEA
- lncRNA (ENSBTAG00000057542.1): enables, IEA
- lncRNA (ENSBTAG00000057547.1): enables, IEA
- lncRNA (ENSBTAG00000057742.1): enables, IEA
- lncRNA (ENSBTAG00000057819.1): enables, IEA
- lncRNA (ENSBTAG00000058296.1): enables, IEA
- lncRNA (ENSBTAG00000058300.1): enables, IEA
- lncRNA (ENSBTAG00000058320.1): enables, IEA
- lncRNA (ENSBTAG00000058357.1): enables, IEA
- lncRNA (ENSBTAG00000058439.1): enables, IEA
- lncRNA (ENSBTAG00000058520.1): enables, IEA
- lncRNA (ENSBTAG00000058524.1): enables, IEA
- lncRNA (ENSBTAG00000058556.1): enables, IEA
- lncRNA (ENSBTAG00000058590.1): enables, IEA
- lncRNA (ENSBTAG00000058836.1): enables, IEA
- lncRNA (ENSBTAG00000058947.1): enables, IEA
- lncRNA (ENSBTAG00000058987.1): enables, IEA
- lncRNA (ENSBTAG00000059023.1): enables, IEA
- lncRNA (ENSBTAG00000059124.1): enables, IEA
- lncRNA (ENSBTAG00000059152.1): enables, IEA
- lncRNA (ENSBTAG00000059200.1): enables, IEA
- lncRNA (ENSBTAG00000059226.1): enables, IEA
- lncRNA (ENSBTAG00000059231.1): enables, IEA
- lncRNA (ENSBTAG00000059267.1): enables, IEA
- lncRNA (ENSBTAG00000059386.1): enables, IEA
- lncRNA (ENSBTAG00000059650.1): enables, IEA
- lncRNA (ENSBTAG00000059694.1): enables, IEA
- lncRNA (ENSBTAG00000059794.1): enables, IEA
- lncRNA (ENSBTAG00000059989.1): enables, IEA
- lncRNA (ENSBTAG00000060042.1): enables, IEA
- lncRNA (ENSBTAG00000060043.1): enables, IEA
- lncRNA (ENSBTAG00000060210.1): enables, IEA
- lncRNA (ENSBTAG00000060344.1): enables, IEA
- lncRNA (ENSBTAG00000060360.1): enables, IEA
- lncRNA (ENSBTAG00000060393.1): enables, IEA
- lncRNA (ENSBTAG00000060440.1): enables, IEA
- lncRNA (ENSBTAG00000060461.1): enables, IEA
- lncRNA (ENSBTAG00000060691.1): enables, IEA
- lncRNA (ENSBTAG00000060944.1): enables, IEA
- lncRNA (ENSBTAG00000061083.1): enables, IEA
- lncRNA (ENSBTAG00000061148.1): enables, IEA
- lncRNA (ENSBTAG00000061158.1): enables, IEA
- lncRNA (ENSBTAG00000061545.1): enables, IEA
- lncRNA (ENSBTAG00000061582.1): enables, IEA
- lncRNA (ENSBTAG00000061658.1): enables, IEA
- lncRNA (ENSBTAG00000061661.1): enables, IEA
- lncRNA (ENSBTAG00000061698.1): enables, IEA
- lncRNA (ENSBTAG00000061699.1): enables, IEA
- lncRNA (ENSBTAG00000061755.1): enables, IEA
- lncRNA (ENSBTAG00000061824.1): enables, IEA
- lncRNA (ENSBTAG00000061868.1): enables, IEA
- lncRNA (ENSBTAG00000061936.1): enables, IEA
- lncRNA (ENSBTAG00000062092.1): enables, IEA
- lncRNA (ENSBTAG00000062237.1): enables, IEA
- lncRNA (ENSBTAG00000062308.1): enables, IEA
- lncRNA (ENSBTAG00000062365.1): enables, IEA
- lncRNA (ENSBTAG00000062476.1): enables, IEA
- lncRNA (ENSBTAG00000062564.1): enables, IEA
- lncRNA (ENSBTAG00000062569.1): enables, IEA
- lncRNA (ENSBTAG00000062604.1): enables, IEA
- lncRNA (ENSBTAG00000062744.1): enables, IEA
- lncRNA (ENSBTAG00000062849.1): enables, IEA
- lncRNA (ENSBTAG00000062855.1): enables, IEA
- lncRNA (ENSBTAG00000062904.1): enables, IEA
- lncRNA (ENSBTAG00000063192.1): enables, IEA
- lncRNA (ENSBTAG00000063243.1): enables, IEA
- lncRNA (ENSBTAG00000063244.1): enables, IEA
- lncRNA (ENSBTAG00000063269.1): enables, IEA
- lncRNA (ENSBTAG00000063270.1): enables, IEA
- lncRNA (ENSBTAG00000063368.1): enables, IEA
- lncRNA (ENSBTAG00000063375.1): enables, IEA
- lncRNA (ENSBTAG00000063401.1): enables, IEA
- lncRNA (ENSBTAG00000063483.1): enables, IEA
- lncRNA (ENSBTAG00000063592.1): enables, IEA
- lncRNA (ENSBTAG00000063637.1): enables, IEA
- lncRNA (ENSBTAG00000063763.1): enables, IEA
- lncRNA (ENSBTAG00000063810.1): enables, IEA
- lncRNA (ENSBTAG00000063842.1): enables, IEA
- lncRNA (ENSBTAG00000063879.1): enables, IEA
- lncRNA (ENSBTAG00000064091.1): enables, IEA
- lncRNA (ENSBTAG00000064142.1): enables, IEA
- lncRNA (ENSBTAG00000064204.1): enables, IEA
- lncRNA (ENSBTAG00000064294.1): enables, IEA
- lncRNA (ENSBTAG00000064295.1): enables, IEA
- lncRNA (ENSBTAG00000064459.1): enables, IEA
- lncRNA (ENSBTAG00000064741.1): enables, IEA
- lncRNA (ENSBTAG00000064834.1): enables, IEA
- lncRNA (ENSBTAG00000064843.1): enables, IEA
- lncRNA (ENSBTAG00000065078.1): enables, IEA
- lncRNA (ENSBTAG00000065126.1): enables, IEA
- lncRNA (ENSBTAG00000065258.1): enables, IEA
- lncRNA (ENSBTAG00000065337.1): enables, IEA
- lncRNA (ENSBTAG00000065404.1): enables, IEA
- lncRNA (ENSBTAG00000065483.1): enables, IEA
- lncRNA (ENSBTAG00000065537.1): enables, IEA
- lncRNA (ENSBTAG00000065590.1): enables, IEA
- lncRNA (ENSBTAG00000065687.1): enables, IEA
- lncRNA (ENSBTAG00000065723.1): enables, IEA
- lncRNA (ENSBTAG00000065733.1): enables, IEA
- lncRNA (ENSBTAG00000065824.1): enables, IEA
- lncRNA (ENSBTAG00000065829.1): enables, IEA
- lncRNA (ENSBTAG00000065875.1): enables, IEA
- lncRNA (ENSBTAG00000065997.1): enables, IEA
- lncRNA (ENSBTAG00000066050.1): enables, IEA
- lncRNA (ENSBTAG00000066052.1): enables, IEA
- lncRNA (ENSBTAG00000066192.1): enables, IEA
- lncRNA (ENSBTAG00000066488.1): enables, IEA
- lncRNA (ENSBTAG00000066874.1): enables, IEA
- lncRNA (ENSBTAG00000066932.1): enables, IEA
- lncRNA (ENSBTAG00000067054.1): enables, IEA
- lncRNA (ENSBTAG00000067062.1): enables, IEA
- lncRNA (ENSBTAG00000067067.1): enables, IEA
- lncRNA (ENSBTAG00000067131.1): enables, IEA
- lncRNA (ENSBTAG00000067133.1): enables, IEA
- lncRNA (ENSBTAG00000067311.1): enables, IEA
- lncRNA (ENSBTAG00000067379.1): enables, IEA
- lncRNA (ENSBTAG00000067384.1): enables, IEA
- lncRNA (ENSBTAG00000067487.1): enables, IEA
- lncRNA (ENSBTAG00000067599.1): enables, IEA
- lncRNA (ENSBTAG00000067879.1): enables, IEA
- lncRNA (ENSBTAG00000067963.1): enables, IEA
- lncRNA (ENSBTAG00000067998.1): enables, IEA
- lncRNA (ENSBTAG00000068041.1): enables, IEA
- lncRNA (ENSBTAG00000068265.1): enables, IEA
- lncRNA (ENSBTAG00000068275.1): enables, IEA
- lncRNA (ENSBTAG00000068306.1): enables, IEA
- lncRNA (ENSBTAG00000068372.1): enables, IEA
- lncRNA (ENSBTAG00000068478.1): enables, IEA
- lncRNA (ENSBTAG00000068593.1): enables, IEA
- lncRNA (ENSBTAG00000068615.1): enables, IEA
- lncRNA (ENSBTAG00000068678.1): enables, IEA
- lncRNA (ENSBTAG00000068686.1): enables, IEA
- lncRNA (ENSBTAG00000068709.1): enables, IEA
- lncRNA (ENSBTAG00000068963.1): enables, IEA
- lncRNA (ENSBTAG00000069038.1): enables, IEA
- lncRNA (ENSBTAG00000069109.1): enables, IEA
- lncRNA (ENSBTAG00000069677.1): enables, IEA
- lncRNA (ENSBTAG00000069680.1): enables, IEA
- lncRNA (ENSBTAG00000069782.1): enables, IEA
- lncRNA (ENSBTAG00000069874.1): enables, IEA
- lncRNA (ENSBTAG00000069961.1): enables, IEA
- lncRNA (ENSBTAG00000069976.1): enables, IEA
- lncRNA (ENSBTAG00000070011.1): enables, IEA
- lncRNA (ENSBTAG00000070128.1): enables, IEA
- long non-coding RNA NONBTAT028905.1: enables, IEA
- long non-coding RNA NONBTAT029107.1: enables, IEA
- long non-coding RNA NONBTAT029461.1: enables, IEA
- partial 16S ribosomal RNA: enables, IEA
- partial tRNA-Ala: enables, IEA
- partial tRNA-Ile: enables, IEA
- partial tRNA-Leu: enables, IEA
- partial tRNA-Tyr: enables, IEA
- tRNA: enables, IEA
- tRNA Arg UCG: enables, IEA
- tRNA Glu ???UC: enables, IEA
- tRNA Ini >AU: enables, IEA
- tRNA Leu ??AA: enables, IEA
- tRNA-Ala: enables, IEA
- tRNA-Ala (ENSBTAG00000043547.1): enables, IEA
- tRNA-Arg: enables, IEA
- tRNA-Arg (ENSBTAG00000043552.1): enables, IEA
- tRNA-Asp: enables, IEA
- tRNA-Cys: enables, IEA
- tRNA-Cys (ENSBTAG00000043557.1): enables, IEA
- tRNA-Gln: enables, IEA
- tRNA-Gln (ENSBTAG00000043565.1): enables, IEA
- tRNA-Glu: enables, IEA
- tRNA-Glu (ENSBTAG00000043583.1): enables, IEA
- tRNA-His: enables, IEA
- tRNA-His (ENSBTAG00000043544.1): enables, IEA
- tRNA-Ile: enables, IEA
- tRNA-Ile (ENSBTAG00000043575.1): enables, IEA
- tRNA-Leu: enables, IEA
- tRNA-Leu (ENSBTAG00000043555.1): enables, IEA
- tRNA-Met: enables, IEA
- tRNA-Met (ENSBTAG00000043549.1): enables, IEA
- tRNA-Phe: enables, IEA
- tRNA-Phe (ENSBTAG00000043548.1): enables, IEA
- tRNA-Ser: enables, IEA
- tRNA-Ser (ENSBTAG00000043545.1): enables, IEA
- tRNA-Ser(UCN): enables, IEA
- tRNA-Sup (CTA) (tRNA-Sup-CTA-1-1): enables, IEA
- tRNA-Sup (CTA) (tRNA-Sup-CTA-2-1): enables, IEA
- tRNA-Sup (CTA) (tRNA-Sup-CTA-3-1): enables, IEA
- tRNA-Sup (CTA) (tRNA-Sup-CTA-4-1): enables, IEA
- tRNA-Sup (CTA) (tRNA-Sup-CTA-5-1): enables, IEA
- tRNA-Sup (TCA) (tRNA-Sup-TCA-1-1): enables, IEA
- tRNA-Sup (TCA) (tRNA-Sup-TCA-2-1): enables, IEA
- tRNA-Sup (TCA) (tRNA-Sup-TCA-3-1): enables, IEA
- tRNA-Sup (TCA) (tRNA-Sup-TCA-4-1): enables, IEA
- tRNA-Sup (TCA) (tRNA-Sup-TCA-5-1): enables, IEA
- tRNA-Sup (TCA) (tRNA-Sup-TCA-6-1): enables, IEA
- tRNA-Sup (TCA) (tRNA-Sup-TCA-7-1): enables, IEA
- tRNA-Sup (TTA) (tRNA-Sup-TTA-1-1): enables, IEA
- tRNA-Sup (TTA) (tRNA-Sup-TTA-2-1): enables, IEA
- tRNA-Tyr: enables, IEA
- tRNA-Tyr (ENSBTAG00000043580.1): enables, IEA
- tRNA-Und (NNN) (tRNA-Und-NNN-1-1): enables, IEA
- tRNA-Und (NNN) (tRNA-Und-NNN-10-1): enables, IEA
- tRNA-Und (NNN) (tRNA-Und-NNN-11-1): enables, IEA
- tRNA-Und (NNN) (tRNA-Und-NNN-2-1): enables, IEA
- tRNA-Und (NNN) (tRNA-Und-NNN-3-1): enables, IEA
- tRNA-Und (NNN) (tRNA-Und-NNN-4-1): enables, IEA
- tRNA-Und (NNN) (tRNA-Und-NNN-5-1): enables, IEA
- tRNA-Und (NNN) (tRNA-Und-NNN-6-1): enables, IEA
- tRNA-Und (NNN) (tRNA-Und-NNN-7-1): enables, IEA
- tRNA-Und (NNN) (tRNA-Und-NNN-8-1): enables, IEA
- tRNA-Und (NNN) (tRNA-Und-NNN-9-1): enables, IEA

Identifier: GO:0030533
Parent terms: is a mRNA binding; is a molecular adaptor activity
